Organism: Homo sapiens
Source: Enrichr library Rummagene transcription factors
Set type: gene sets mined from supplementary tables of open-access papers
Resource: https://rummagene.com/

Genes (22):
- ABCA5 (ATP binding cassette subfamily A member 5)
- CACNG4 (calcium voltage-gated channel auxiliary subunit gamma 4)
- CACNG5 (calcium voltage-gated channel auxiliary subunit gamma 5)
- CSH1 (chorionic somatomammotropin hormone 1)
- CSH2 (chorionic somatomammotropin hormone 2)
- CSHL1 (chorionic somatomammotropin hormone like 1)
- EFCAB3 (EF-hand calcium binding domain 3)
- GH1 (growth hormone 1)
- GH2 (growth hormone 2)
- GNA13 (G protein subunit alpha 13)
- HELZ (helicase with zinc finger)
- KCNH6 (potassium voltage-gated channel subfamily H member 6)
- KCNJ16 (potassium inwardly rectifying channel subfamily J member 16)
- LRRC37A (leucine rich repeat containing 37A)
- LRRC37A2 (leucine rich repeat containing 37 member A2)
- LRRC37A3 (leucine rich repeat containing 37 member A3)
- LRRC37B (leucine rich repeat containing 37B)
- MRC2 (mannose receptor C-type 2)
- NOL11 (nucleolar protein 11)
- SCN4A (sodium voltage-gated channel alpha subunit 4)
- TACO1 (translational activator of cytochrome c oxidase I)
- TBX4 (T-box transcription factor 4)

Gene set: PMC4330385-supp Gkv024 nar-03005-x-2014-File010.pdf-135-TBX2 TBX2
Study: PMC4330385
